# cell body (GO:0044297)

Organism: Rattus norvegicus
Source: miEAA, GO Annotations indirect mature

microRNAs (26):
rno-miR-223-3p, rno-miR-34a-3p, rno-let-7a-5p, rno-miR-290, rno-miR-382-5p, rno-miR-342-3p, rno-miR-344b-1-3p, rno-miR-129-5p, rno-let-7b-5p, rno-let-7i-5p, rno-let-7d-3p, rno-miR-185-5p, rno-miR-195-5p, rno-miR-26a-5p, rno-miR-92a-3p, rno-let-7c-5p, rno-miR-144-3p, rno-miR-150-5p, rno-miR-494-3p, rno-miR-99a-5p, rno-miR-93-5p, rno-miR-30e-5p, rno-miR-378a-5p, rno-miR-320-3p, rno-miR-17-5p,
rno-miR-138-5p
